PD229156
Homo sapiens, Probes & Drugs

Targets (6):
- ALDH1A1 (aldehyde dehydrogenase 1 family member A1): biochemical pActivity 5.2
- HPGD (15-hydroxyprostaglandin dehydrogenase): biochemical pActivity 5.05
- HSD17B10 (hydroxysteroid 17-beta dehydrogenase 10): biochemical pActivity 5.3
- KDM4E (lysine demethylase 4E): biochemical pActivity 5.0
- NPSR1 (neuropeptide S receptor 1): biochemical pActivity 5.0
- RORC (RAR related orphan receptor C): biochemical pActivity 6.7
